microRNA set: GO0050953 sensory perception of light stimulus
Species: Homo sapiens
Database: miEAA, miRWalk GO mature

microRNAs (4):
hsa-miR-10a-5p, hsa-miR-124-3p, hsa-miR-296-3p, hsa-miR-335-5p
